Gene list: NCIH1184 LUNG
Species: Homo sapiens
Database: Enrichr library Cancer Cell Line Encyclopedia
Set type: genes highly expressed in a cancer cell line relative to other lines
Resource: https://portals.broadinstitute.org/ccle/home

Genes (300):
MAPT, GPR12, GALNT16, PPM1D, DGKB, CNTN6, ENTREP1, CDO1, SLC32A1, ODAD4, TAFA4, CBX2, GADD45G, GPR19, CSRNP3, MFSD2A, CLDN5, ABAT, LUC7L3, SOX1, LOC100527964, ZBTB8B, SYT4, PRDM13, DRAXIN,
RFX4, MARCHF11, NPM2, CCDC177, FGF14, ENOX2, CFAP91, GAS2, SMAD9, TRIM36, NPY, EN2, PPM1E, NKX2-1-AS1, ELAVL4, VWDE, RND2, RIMS3, FLJ32063, TEPSIN, SUV39H2, PPFIA2, NKX2-1, KIRREL3, COL2A1,
EML5, PPP1R17, ZDHHC15, PCBP3, ZNF385A, CDH7, RBFOX3, MEAF6, PCDHA9, DNALI1, ZNF682, STXBP5L, CNPY1, RUNX1T1, ZNF620, TCEAL2, KHDRBS2, IRX1, CELF4, ZNF521, LOC100507106, RIT2, BMAL1, TMEM35A, RAB3C,
UNC79, GRM8, ASXL3, LINC00687, RHBDL3, ZFP69, EXO5, LOC100506247, FABP7, PCDHB9, AIRIM, CELF6, MIR7-3HG, GNL2, LOC100507224, A1CF, THSD7B, TRIT1, TCF24, ZNF713, DPF1, NKX3-2, MANEA, GHRH, HPCAL4,
KIF19, KCNC1, DPP6, KCNT2, NELL2, PENK, FBLL1, POU4F2, PDZD4, ZNF891, LOC728052, PHIP, MTUS2, SLCO1A2, ARMCX4, UTP11, CTPS1, RANBP6, DLX6, ZNF835, ZNF287, NOL4, TIGD3, FNDC5, GRP,
ZNF660, CELF5, SFTA3, CYSLTR2, MAGEE2, DHX40, ST18, MAGEA11, LOC100506797, ZNF10, TAFA1, STXBP4, HEYL, ZNF92, RLF, CACNG7, SIAH3, PCP4, LOC100130557, DOK6, TMEM196, PCSK1, GABRG2, MTF1, RP1-177G6.2,
KALRN, AMER2, LOC100507372, SNAP91, MYCL, ZBBX, PABPC1L2B, ZFP69B, SLCO6A1, CCDC169, FLJ43390, NACAD, PPP2R2B, SPTB, ALDH8A1, SIX6, MAP6, C17orf75, SUMO4, ST8SIA3, THSD7A, PABPC5, ARHGAP19-SLIT1, DLL1, RUNDC3A,
CTNNA2, UGT3A1, DDX25, NKAIN2, ISL1, GNGT1, MTCL3, RCOR2, CDH10, SNCAIP, LYZL4, ASCL1, PAK3, RGS8, LOC100505760, MEGF10, C6orf118, SLC17A6, ASTN1, DLL3, ZNF568, CRB1, EPHA6, FAM181A, ADGRB3,
LOC100294362, GAD2, IGSF11, PHF2P1, UNC80, TRAF3IP2-AS1, GABRB2, ZNF684, DCHS2, PURG, RSKR, COL21A1, CCNB3, INSM1, DPYSL5, ZMAT4, ZSCAN12, SIX1, FAT3, C1orf122, BTBD17, LOC284648, PCDH8, ZCCHC18, ZNF397,
TMEM132D, RIIAD1, RGS12, RORB, EGFEM1P, RUNDC3B, DNAJB5, NFYC, KIAA1210, ZSCAN23, GUCY1B2, ATP6V1G2, ACTL6B, LOC283481, ZNF232, KCNA5, GRIP1, RGS16, SCG3, AARSD1, LCA5, MAGEL2, PROCA1, SERTM1, GPM6A,
LRFN5, FUT9, MBTD1, SLITRK4, ZNF793, LOC100506433, PCSK2, MUC15, NCAN, CDCA8, CCDC89, FGD3, SNIP1, TBX5, SMARCE1, CLCN5, SAXO6, LOC100288092, DPYSL4, SARM1, RTN1, LOC100134361, FAM66C, KRT9, SRRM4,
CNTN4, LHFPL3, ATAT1, ALX3, STMN2, PPM1L, LOC285548, SPHKAP, TBX3, NUDT10, DCX, PCDH19, NRSN1, MIAT, HES6, PHF21B, SHD, MATCAP1, TMEM132B, CYYR1, LOC730098, GDAP1L1, ATCAY, ST8SIA2, PAK5
